ZNF785 (zinc finger protein 785)
Homo sapiens, ChEA3 tissue library, endocrine glands

Content: genes co-expressed with the factor in samples of this tissue

Co-expressed genes (300):
FAM184B, SLC60A2P1, DCD, UBE2Q2P1, CACNG8, DGCR5, ZNF558, SLC24A4, GTF2IP13, RP11-2I17.1, KIR3DX1, CCDC32, EMP2, F2RL3, B3GALT1, TCAF2, KIN, ERCC4, LRTM1, DACT3, FLT3LG, ZNF347, RP11-291L19.1, KLF2P4, ARID3A,
SLC27A5, CACNA1A, CLLU1, AC090498.1, MYO15A, MSR1, RP11-93O17.2, MORC2, HYCC2, RP11-96C23.11, RASGRP3, SCIN, AC111200.2, TAF8, FAM76A, MTO1, SLX1B, BRI3BP, ZNF70, C14orf39, CROCCP2, DISP2, BMPR1B, AC016712.1, CICP27,
PLEKHA3, SLC25A51, C3orf70, FBXO43, RPSAP44, YWHAQP5, SIX3, FANCD2, ASRGL1, AC016582.2, GAN, RPL7P44, NKX3-1, PPM1K, ZNF266, CCL22, COX7B, PRAMEF31P, GOLGA8R, RP11-252A24.2, RP11-440I14.4, SLC35E1, PHACTR1, RP11-483G21.3, CCDC197,
SLC13A1, MTHFD2P1, SLC36A2, MED19, SMPD3, ZNF90P3, VN1R33P, GPR37L1, ZNF429, FGFR3P5, AC005042.3, FTH1P5, PKD1L2, USP6NL, RAB40B, CD226, LPAR4, SLC50A1, CDIN1, OR5AC4P, PCDHB1, OR7E156P, DNAL1, KLLN, RP11-291L22.9,
DNAI7, CHST5, ZNF85, AC139143.2, PDGFA, CELF5, WDR31, SMCP, RP11-407P2.1, CTD-3088G3.8, RP11-648O15.1, AAMDC, IQCF4P, IQCC, PTH2, GEMIN6, TRAJ54, TMC1, TRIM72, CIAO3, GTF2IP7, SRGAP1, B3GNT7, SCLY, EIF5AL1,
LRRC37A, MIOX, TCTN2, DUXAP4, LA16C-3G11.7, GFAP, BACH2, GVQW1, HNRNPA1P3, MIXL1, VN1R64P, DCUN1D3, SOX11, RP11-98F19.1, HS3ST1, CCDC40, CRX, GSTO2, POTEA, RPSAP48, RGS9, RHOXF2B, NOS2P4, TTC7B, KRT77,
CABP2, RP11-113I24.1, GABRA3, SFXN5, GPM6B, SLITRK5, DPP6, NLGN4Y, AL645728.1, PRKN, RP11-928F19.3, RP11-513O17.1, AC006509.7, CALM2P2, AC010086.1, RP11-481L19.3, CETN1, GU182352.1, PTGR3, RP3-499B10.3, RPS3AP46, AMER2, ACTRT2, DAAM1, ZNF675,
OR6M3P, USP27X, OR5AH1P, ABHD18, IARS2P1, SLC25A51P1, GIMD1, SENP5, FTH1P4, CCNI2, CNTNAP3B, VIPR2, NEK5, C15orf40, CCDC180, RPS6KA5, TPTE, LCMT2, ZNG1E, CACNB2, SLAMF6P1, CTC-312O10.2, GSTT4, NCOR1P3, RPL21P13,
UBE2Q2P2, UGT2B11, DNMT3A, SLC25A16, KCNJ3, C1orf167, ZNF333, LILRA5, AP006285.1, AP006285.2, C16orf95, DCUN1D2, AC003958.1, KRT41P, CLDN11, NFATC3, SMIM7, AC021021.1, ZNF835, NEUROD2, RP11-548K12.5, RP11-231I13.2, SULT1A3, ESCO2, BPIFB1,
RBMY2BP, TAC4, TUBA3E, RD3, GUSBP1, RPGRIP1, TRIM56, OR5AK2, GTF2IRD2, VN1R32P, AASS, BCAS4, OR7E106P, BEST1, RSRC1, GFOD2, SALL4, THRB, RP11-624J6.2, KRT126P, RP4-710L4.2, RP11-23J9.3, COMMD1, AC008984.6, LIPC,
USP8, NABP1, RAC1P9, ZNF891, RNASE12, ZNF788P, ZC3HAV1, SEPTIN14P19, PPP1R2P5, PPM1N, MTRNR2L13, PTAFR, PARD6B, RP11-628J14.1, ZNF718, OR5H8, ZNF506, CTD-2206N4.4, RP11-481L19.2, TP53AIP1, CD209, SEPTIN7P2, SANBR, YIPF4, ATP8A2P1,
FGF7P2, RP11-343C2.9, AC012454.4, STX2, TCEANC2, EML6, MAST3, MIX23, PHKG1P1, IGSF6, BRWD1P2, CYP4A26P, RP11-52B19.10, ACTBP2, MEFV, XPNPEP3, NOVA1, FRG2DP, MRPS23, GCM1, CRB1, TRAJ53, ZNRF4, AKAP4, HEPACAM
